POLR1A
Homo sapiens, miEAA, NPInter mature

microRNAs (5):
- hsa-miR-615-3p
- hsa-miR-431-5p
- hsa-miR-187-3p
- hsa-miR-346
- hsa-miR-331-3p
